altered Wnt signaling, canonical pathway
Rattus norvegicus, Rat Genome Database Pathway Ontology annotations

A canonical Wnt signaling pathway that deviates from what its normal course should be. Mutations in core components of the canonical pathway have been implicated in several types of cancer as well as diseases other than cancer.

Identifier: PW:0000599
Parent terms: is a Wnt signaling, canonical pathway; is a altered Wnt signaling pathway
Evidence codes: IMP mutant phenotype; ISO sequence orthology

Genes annotated directly (8):
- Axin2 (axin 2): ISO PMID:18432252
- Ctnnb1 (catenin beta 1): ISO PMID:18432252; ISO PMID:19078924
- Wnt9a (Wnt family member 9A): ISO PMID:18772397
- Lrp5 (LDL receptor related protein 5): ISO PMID:18432252
- Apc (APC regulator of WNT signaling pathway): ISO PMID:18432252
- Tcf7l2 (transcription factor 7 like 2): ISO PMID:18772397
- Axin1 (axin 1): ISO PMID:18432252
- Map3k1 (mitogen-activated protein kinase kinase kinase 1): IMP PMID:20128690
